# Orthostatic intolerance

Organism: Homo sapiens
Source: Enrichr library Rare Diseases AutoRIF ARCHS4 Predictions
Set type: genes associated with a disease
Resource: https://amp.pharm.mssm.edu/geneshot/

Genes (200):
SEMA4G, CEBPB, ACSL1, TOM1, DPYS, HGFAC, ALB, SEPHS2, SDS, SERPINA4, OAF, RAB5C, CYP4F2, FTCD, FURIN, C9, TF, CERS2, F13B, SERPINA7, APOC1, FMO5, RP4-608O15.3, KHK, CFI,
PACSIN2, BAAT, AADAC, UGT2B7, KNG1, A2M, GRINA, SLCO2B1, BCL3, ANG, HP, C8A, SLC66A2, ORM1, CYP27A1, CTSA, ASL, AGXT, MAT1A, HNF4A, TNIP1, ATRN, MAOB, C4BPA, CYP2C8,
TPCN1, VNN1, CYP2C9, C2, EPHX1, GLUD1, RRBP1, SERPINA1, NR1H4, VTN, RP5-966M1.6, GAA, AGT, MOGS, ACAA1, ITIH4, ITIH2, SAA4, TMEM176A, PRODH2, HAO1, UGT2B4, CFB, KHNYN, PCYT2,
GRN, ACSM5, SLC2A2, APOC4-APOC2, MAPKAPK2, IL13RA1, AKR1C4, ITIH1, ANGPTL3, INF2, ANPEP, AFM, C4B, ASGR2, NAGLU, FGL1, SERPIND1, UGT2B10, PROC, APOA5, APOC3, MINK1, HPX, F2, ABCB4,
ADH1A, FGB, ORM2, LAMP1, HSD17B6, F5, TNS3, ASGR1, GAK, FGG, ABCG8, UGT1A4, SIRPA, F11, FGA, NR1I2, HPR, PCK1, PLG, PCK2, SLCO1B1, TJP2, INHBC, H6PD, A1CF,
SLC22A1, C8B, CFHR2, CYP2C18, MLXIPL, CPB2, SLC22A7, MST1, OGFR, ARHGEF10L, C5, HNMT, MGAT4B, AMBP, RBP4, ADH6, PC, MTND4P20, ACOX2, HPD, TMEM127, PAH, ALDH4A1, APCS, C1RL,
PLEKHM2, SLC25A47, GJB1, GLYCTK, MBL2, ABCD1, CYP4A11, C4A, CHMP4B, FCGRT, RP11-903H12.5, APOH, HGD, SBNO2, AOX1, G6PC1, C3, MAN2B1, HPN, OTC, SERPINC1, SERPINA11, PON1, SLC28A1, ITIH3,
OSGIN1, ARG1, F7, NINJ1, SERPINF2, NUCB1, TGOLN2, CTSZ, F9, SLC38A3, CFHR5, C1orf115, CYP2E1, SELENOP, TMEM63B, MGAT1, APOC2, SDF4, TMBIM1, RXRA, SEC16B, SLC39A14, ARHGEF11, POR, TDO2
